# autosomal recessive intellectual developmental disorder 73

Organism: Danio rerio
Source: Alliance of Genome Resources disease annotations
Evidence codes: IEA electronic annotation

An autosomal recessive intellectual developmental disorder that is characterized by global developmental delay with hypotonia and mildly delayed walking, impaired intellectual development with poor or absent speech, and mildly dysmorphic features and that has material basis in homozygous mutation in the NAA20 gene on chromosome 20p11.

Associated genes (1):
- naa20 (N-alpha-acetyltransferase 20, NatB catalytic subunit): implicated via orthology, IEA based on NAA20 (Hsa)

Identifier: DOID:0081233
Synonyms: MRT73
Parent terms: is a autosomal recessive intellectual developmental disorder; is a Muscle Hypotonia
